ZNF146
Homo sapiens, miEAA, NPInter mature

microRNAs (38):
hsa-miR-1200, hsa-miR-1205, hsa-miR-1206, hsa-miR-130a-3p, hsa-miR-130b-3p, hsa-miR-140-3p, hsa-miR-149-3p, hsa-miR-153-3p, hsa-miR-16-2-3p, hsa-miR-193a-3p, hsa-miR-195-3p, hsa-miR-216b-5p, hsa-miR-3152-3p, hsa-miR-32-3p, hsa-miR-326, hsa-miR-330-3p, hsa-miR-4294, hsa-miR-4307, hsa-miR-432-3p, hsa-miR-4325, hsa-miR-452-3p, hsa-miR-495-3p, hsa-miR-511-5p, hsa-miR-518c-3p, hsa-miR-548h-5p,
hsa-miR-548j-5p, hsa-miR-548w, hsa-miR-576-3p, hsa-miR-578, hsa-miR-586, hsa-miR-587, hsa-miR-591, hsa-miR-615-3p, hsa-miR-643, hsa-miR-657, hsa-miR-708-3p, hsa-miR-767-3p, hsa-miR-924
